Relations of Homo sapiens NRAS in MSigDB transcription factor motif sets, through Pathway Commons

NRAS has its expression controlled by ALX1; BACH1; CBFA2T2; CBFA2T3; CDC5L; CEBPA; CEBPG; ELK1; EN1; ETS1; FOXA1; FOXD3; FOXF2; FOXJ1; FOXJ2; FOXL1; FOXO3; FOXO4; GABPA; GABPB1; GABPB2; GATA1; GATA6; HOXA9; IRF1.
NRAS has its expression controlled by JUN; LEF1; MAX; MAZ; MECOM; MEIS1; MYC; MYCN; MYOD1; ONECUT1; PAX4; POU2F1; POU3F2; RUNX1; RUNX2; SP1; SRF; SRY; STAT1; STAT4; STAT5A; TLX2; TRAF4; YY1.